IKZF1 (IKAROS family zinc finger 1)
Homo sapiens, ChEA3 tissue library, brain

Content: genes co-expressed with the factor in samples of this tissue

Co-expressed genes (300):
ALAS2, GYPB, HBA1, AHSP, HBZ, HBG1, HBG2, HBE1, SPTA1, HEMGN, HBA2, MT1G, CR1L, AC006326.3, MT1H, GRAP2, FTLP5, HBZP1, RHAG, GYPA, AC104389.2, UCP2, EIF5A2P1, GATA1, RPSAP57,
GYPE, BLVRB, SLC25A37, RPL7L1P2, SLC4A1, HBQ1, GSTO3P, HBM, TAL1, RP11-427E4.1, CTD-2535P7.1, EPB42, RP11-646D13.1, KEL, RPS24P12, CD36, FAM197Y6, CPQ, OSM, PLEK2, HPD, FAM197Y8, RP11-93O17.1, MT1HL1, LXN,
ENDOU, RP13-150K15.1, CTB-102L5.4, TENT5C, PPP1R2P4, AL358113.1, AC073109.2, RP11-156P1.2, RHD, RPRML, PLAAT5, RP11-486G15.1, SPDYC, RHCE, RP11-75A9.1, OR4K11P, HMGB1P46, MT1X, CTC-470E21.1, RP11-134E15.1, OR51B4, RP11-1166P10.7, AC018634.9, OR2W1, RP11-453N3.1,
TSKS, HMBS, AC008155.2, TLK1P1, RP11-317B3.2, IFIT1P1, MT1F, BPGM, CBLIF, CTD-2503O16.3, AL356585.1, AL356585.2, RP11-805F19.4, RP11-29H23.5, MYL4, ST6GALNAC1, CHCHD3P1, HMGN1P8, NRROS, GAGE1, KRT18P3, RP11-1036E20.7, OST4, RPL29P7, RP1-7G5.5,
HNRNPH1P2, CAT, RP11-322D14.1, CIMAP1A, DYRK3, RP11-493G17.4, ATP5F1E, COPS9, SLC22A4, PRDX2, GYPC, CTD-2518G19.1, KBTBD8, ANOS2P, NPL, GMPR, SERPINA5, FAM197Y2, UQCRH, UBA52, APOBEC3C, RP11-486M3.2, CCDC182, RP11-477L16.2, PCBP1,
HTATIP2, VAMP7, AC005758.1, CKS1BP7, RPS26, RARRES2, RP3-337H4.6, RP11-404P21.9, SERPINB13, CIMIP2A, RP11-1378G18.1, TMSB4X, NFE2, RPL36AL, IFITM2, AK3P5, RP11-1166P10.6, TXN, ISCA2P1, GPS2, RP11-365O16.1, RP11-8L18.2, SLC25A39, SLC39A8, AC090498.1,
ATP5MG, MOGAT1, COX6B1P4, RPS28P7, RP4-612B15.2, ASS1P4, HNRNPCP8, CDC42P6, PYY2, CA15P1, MT1M, CKS1BP6, OTOG, GPR35, AC093166.1, HINT1, DNM1P34, AC005336.4, RPS17, CYP4F10P, ISCA1P1, MACROD1, ELL2P1, RPS27AP3, RP11-73B8.2,
RP11-534I8.1, RPL12P38, RPS4XP22, NDUFA1, CST2, NACA3P, PGM5P4, TRBV6-5, AC018738.2, IFIT1B, RPS7P10, RPS10, RP11-325E14.2, RP11-137D19.1, UBL5, TUBB1, CEACAM5, ANP32B, TMA7, SYDE2, IFITM3, TRBV3-1, IPPKP1, SAP18, AC006386.1,
AC012005.1, ZNF92P1Y, TRBV6-1, MTCO1P40, RP11-578F21.6, RP11-1180F24.3, RP11-670N15.2, BTF3, RP11-296A18.5, HSP90AA2P, UBE2I, SYNE3, COPS3, RPL23A, TRAV1-1, NDUFA2, OR7A10, VNN1, TMSB4XP3, DPY19L1P1, MSX2, SDHDP1, RP11-283C24.2, RP11-621K7.1, TMEM14B,
ZFAND6P1, PDAP1, ATP5IF1, RPL31, SRD5A1P1, SERF2, RP11-6F2.3, MNDA, ATP5F1AP2, AC000089.3, PKMP1, RP11-106M7.4, RPL38, COX7C, NCOA4, VWA8P1, HIGD2A, TRBV7-2, TRAV12-3, IGKJ4, TM7SF3, ADAM8, TRBV5-1, CENPA, PDCD5,
CCZ1B, HTATSF1P2, GSTO1, RPS21, GTF2A2, ELOB, PPP1R2P10, BRI3, PHF5A, RPL35A, AC079112.1, PPIAL4E, CD247, TRAV3, SLC5A10, RNF7, DPEP1, MRPS31P1, CTD-2228K2.2, PSMC1P10, ADPRM, PKMP5, NR2F2, CLUHP4, RP1-136J15.5,
RPL5P29, TRAV4, RPL11, MT1E, MRPL11, DASS-23B5.2, EIF5AL1, IGHV3-49, RPL36, LDLRAD2, RPLP2, TRBV6-2, AC069157.1, RPL13AP3, MGST3, RP11-157J24.1, IGLJ2, EIF3CL, RPS20, RP11-214N15.5, RP11-318A15.7, TRBV5-6, AC105399.2, ATP6V0CP2, KICS2
